Coronaviridae Infections
Homo sapiens, Rat Genome Database disease ontology annotations

Virus diseases caused by CORONAVIRIDAE.

Identifier: DOID:9001645
Synonyms: Coronaviridae Infection; Coronaviridae infectious disease; CORONAVIRUS 229E SUSCEPTIBILITY; CVS; HCVS; HUMAN CORONAVIRUS SENSITIVITY
Parent terms: is a Nidovirales Infections
Child terms with annotated genes: Coronavirus infectious disease (1359)
Further genes annotated only to more specific terms: 1359
Evidence codes: ISO sequence orthology

Genes annotated directly (1):
- KLRK1 (killer cell lectin like receptor K1): ISO PMID:18094157
